Organism: Mus musculus
Source: miEAA, NPInter precursor

microRNAs (2):
- mmu-mir-421
- mmu-mir-455

microRNA set: NONMMUG031195
